Curated Gene Ontology annotations of one organism
Evidence codes: ISS sequence or structural similarity

cytoplasm (cellular component, GO:0005737)
- CSP (Circumsporozoite protein): located in, ISS

plasma membrane (cellular component, GO:0005886)
- CSP: located in, ISS

Organism: Plasmodium falciparum LE5
